Set: MP_INCREASED_SYSTEMIC_ARTERIAL_SYSTOLIC_BLOOD_PRESSURE
Species: Mus musculus
Database: MSigDB 2026.2.Mm, Mammalian Phenotype Ontology
Description: abnormal increase in the pressure in the arteries as the heart contracts and pumps blood into the arteries
Exact source: MP:0006144

Members (71):
5430431A17Rik Abcc9 Ace2 Add2 Adipoq Adora2b Agtr1a Agtr2 Agtrap Arhgap42 Asl Cacnb3 Cd47 Cdkn1c Clmp Cnnm4 Col3a1 Corin Ctsa Cyp11b1 Cyp2j5 Cyp4a10 Cyp4a14 Dll1 Drd2
Drd3 Drd5 Eln Fkbp1b Fstl3 Gata5 Gpr37l1 Gucy1a1 Gucy1b1 Hnrnpa1 Hras Idua Igf1 Irs1 Irs2 Kcnk6 Kcnn4 Klhl3 Kras Map3k15 Ncald Nek8 Nos2 Nos3 Npr1
Nr3c1 P2ry14 Pdc Pdgfd Piezo1 Pomc Prkg1 Ptgs2 Ramp1 Ramp2 Scnn1b Sirt3 Slc2a8 Slc4a5 Slc6a18 Tgfb1 Tlr5 Tmem218 Vdr Vgf Wnk1
